Structure: esophagus epithelium
Species: Mus musculus
Database: Alliance of Genome Resources curated wild-type expression
Identifier: EMAPA:16835
Parent terms: is a foregut epithelium; part of esophagus; part of esophagus mucosa
Child terms with annotated genes: esophagus basal epithelium (8); esophagus squamous epithelium (15)
Aspect: anatomical structure

Genes expressed here (193):
- Lypd3: (TS25, immunohistochemistry) PMID:21339181; (TS23, immunohistochemistry) PMID:21339181; 1 more
- Anxa8: (TS28, immunohistochemistry) PMID:17082908
- Serpinb6c: (TS23, RNA in situ) PMID:21267068
- Rian: (TS23, RNA in situ) PMID:21305344
- Popdc1 (popeye domain cAMP effector 1): (TS22, immunohistochemistry) PMID:16538658
- Kif3b: (TS22, RNA in situ) PMID:11331403
- Igsf8 (immunoglobulin superfamily, member 8): (TS19, RNA in situ) PMID:12595239
- Krit1: (TS28, RNA in situ) PMID:12204286; (TS24, RNA in situ) PMID:12204286; 2 more
- Esrp2: (TS23, RNA in situ) PMID:21267068
- Ano6 (anoctamin 6): (TS24, RNA in situ) PMID:18729231
- Hs6st2: (TS18, RNA in situ) PMID:15499561
- Dnajc6: (TS23, RNA in situ) PMID:21267068
- Pitx1: (TS21, RNA in situ) PMID:9226452; (TS23, RNA in situ) PMID:9226452; 1 more
- Snrk: (TS25, immunohistochemistry) PMID:25505152
- Serpina5: (TS24, immunohistochemistry) PMID:20229239; (TS19, RNA in situ) PMID:20229239
- Kras: (TS28, immunohistochemistry) PMID:9362444
- Igsf9: (TS23, RNA in situ) PMID:21267068
- Dtna (dystrobrevin alpha): (TS19, immunohistochemistry) PMID:15261837
- Psca: (TS25, RNA in situ) PMID:11238029
- Adm: (TS24, immunohistochemistry) PMID:9724050
- Ntf3: (TS23, knock-in reporter) PMID:20387078; (TS28, knock-in reporter) PMID:20387078; 1 more
- Ano9 (anoctamin 9): (TS24, RNA in situ) PMID:18729231
- Vangl2: (TS19, immunohistochemistry) PMID:16962386
- Acvr1: (TS23, immunohistochemistry) PMID:10704880; (TS20, immunohistochemistry) PMID:10704880; 1 more
- Vsnl1: (TS25, immunohistochemistry) PMID:22138150
- Qsox1: (TS27, immunohistochemistry) PMID:18034316
- Wnt4: (TS24, RNA in situ) PMID:11429295
- Prdm1 (PR domain containing 1, with ZNF domain): (TS26, immunohistochemistry) PMID:12204275
- Ctsc: (TS28, knock-in reporter)
- Gata6: (TS19, immunohistochemistry) PMID:14516673; (TS20, immunohistochemistry) PMID:14516673
- Tmbim1 (transmembrane BAX inhibitor motif containing 1): (TS23, RNA in situ) PMID:21267068
- Limk2: (TS23, RNA in situ) PMID:21267068
- Notum: (TS20, RNA in situ) PMID:29428562
- Cxadr: (TS23, RNA in situ) PMID:21267068
- Crebbp: (TS22, immunohistochemistry) PMID:10610021
- Kyat1: (TS23, RNA in situ) PMID:21267068
- Fdft1: (TS23, RNA in situ) PMID:21267068
- Nt5c3: (TS28, immunohistochemistry) PMID:11180800
- Efnb2: (TS19, knock-in reporter) PMID:21539827; (TS17, knock-in reporter) PMID:21539827; 1 more
- Tacc1: (TS24, immunohistochemistry) PMID:16496324
- Ctnnb1: (TS28, immunohistochemistry) PMID:8821035
- Ceacam1: (TS23, immunohistochemistry) PMID:8896983; (TS17, immunohistochemistry) PMID:8896983
- Amer1 (APC membrane recruitment 1): (TS22, RNA in situ) PMID:20503382
- Vill: (TS23, RNA in situ) PMID:21267068
- Bcl11b: (TS20, RNA in situ) PMID:15465497; (TS22, RNA in situ) PMID:15465497
- Nusap1: (TS21, immunohistochemistry) PMID:20807801
- Selenbp2: (TS23, RNA in situ) PMID:21267068
- Epcam: (TS23, RNA in situ) PMID:21267068
- Barx2: (TS22, RNA in situ) PMID:15728386
- Dsg2 (desmoglein 2): (TS23, RNA in situ) PMID:21267068
- Gjb2: (TS21, knock-in reporter) PMID:14686892
- Htra1: (TS26, immunohistochemistry) PMID:15557215; (TS27, immunohistochemistry) PMID:15557215
- Cxcr2: (TS21, immunohistochemistry) PMID:11444905
- Aimp1: (TS22, RNA in situ) PMID:10878614
- Sdc1: (TS22, immunohistochemistry) PMID:7867507
- Trim37: (TS22, RNA in situ) PMID:11578880
- Gsdma: (TS28, RNA in situ) PMID:17350798
- Cldn11 (claudin 11): (TS23, RNA in situ) PMID:21267068
- Megf9: (TS24, immunohistochemistry) PMID:16981854
- Ppp1ca: (TS24, immunohistochemistry) PMID:15042703; (TS16, immunohistochemistry) PMID:15042703
- Kctd1: (TS23, RNA in situ) PMID:21267068
- Tnc: (TS25, immunohistochemistry) PMID:8601035
- Crnn (cornulin): (TS28, immunohistochemistry) PMID:24780931
- Inava: (TS23, RNA in situ) PMID:21267068
- Smad1: (TS23, RNA in situ) PMID:9566949
- Art1: (TS23, RNA in situ) PMID:21267068
- Adamtsl5: (TS22, immunohistochemistry) PMID:23010571
- Efnb1: (TS19, immunohistochemistry) PMID:21539827
- Cbr2: (TS23, RNA in situ) PMID:21267068
- Scpep1: (TS23, immunohistochemistry) PMID:16461364; (TS28, immunohistochemistry) PMID:16461364; 1 more
- Amd2: (TS23, RNA in situ) PMID:21267068
- Gsdma3: (TS28, RNA in situ) PMID:17350798
- Hoxc5: (TS20, RNA in situ) PMID:1976088
- Thbd: (TS23, RNA in situ) PMID:21267068
- Gsdma2: (TS28, RNA in situ) PMID:17350798
- Pdcd4: (TS23, RNA in situ) PMID:21267068
- Mki67: (TS21, immunohistochemistry) PMID:20807801
- Matn4: (TS28, RNA in situ) PMID:11279097
- Sulf2 (sulfatase 2): (TS19, RNA in situ) PMID:17593974
- Spp1: (TS24, immunohistochemistry) PMID:40544540
- 2900026A02Rik: (TS23, RNA in situ) PMID:21267068
- Tjp1: (TS21, immunohistochemistry) PMID:32776381; (TS22, immunohistochemistry) PMID:32776381; 2 more
- Spint2: (TS23, RNA in situ) PMID:21267068
- Ctnna1: (TS28, immunohistochemistry) PMID:8821035
- Wnt6: (TS24, RNA in situ) PMID:11429295
- Ptpn3: (TS23, RNA in situ) PMID:21267068
- Smad2: (TS23, RNA in situ) PMID:9566949
- Tpd52: (TS23, RNA in situ) PMID:21267068
- Zfp219 (zinc finger protein 219): (TS23, RNA in situ) PMID:21267068
- Serpinb5: (TS23, RNA in situ) PMID:21267068
- Mdk: (TS22, immunohistochemistry) PMID:7867507
- Tango2 (transport and golgi organization 2): (TS21, RNA in situ) PMID:8268909
- F3: (TS23, RNA in situ) PMID:21267068; (TS22, immunohistochemistry) PMID:8686734
- Neat1: (TS28, RNA in situ) PMID:21444682
- Rarb: (TS20, RNA in situ) PMID:1966045; (TS22, RNA in situ) PMID:1966045; 1 more
- Hsp90aa1: (TS24, immunohistochemistry) PMID:12136260; (TS23, immunohistochemistry) PMID:12136260; 1 more
- Uqcrh: (TS23, RNA in situ) PMID:21267068
- Nfe2l2 (nuclear factor, erythroid derived 2, like 2): (TS23, RNA in situ) PMID:8943040
- Tgfb1: (TS25, immunohistochemistry) PMID:1955457; (TS24, immunohistochemistry) PMID:9724050
- Ptn (pleiotrophin): (TS22, immunohistochemistry) PMID:7867507
- Zdhhc13: (TS23, RNA in situ) PMID:21267068
- Foxn4: (TS22, immunohistochemistry) PMID:21438071; (TS26, immunohistochemistry) PMID:21438071; 1 more
- Wls: (TS21, RNA in situ) PMID:26093309; (TS22, RNA in situ) PMID:20549736; 1 more
- Bmp7: (TS21, RNA in situ) PMID:7490098
- Mc1r: (TS23, immunohistochemistry) PMID:29316344
- Sfpq: (TS28, immunohistochemistry) PMID:21444682
- Kdf1: (TS26, RNA in situ) PMID:24075906
- Pof1b: (TS24, RNA in situ) PMID:17123869
- Cdh1: (TS26, immunohistochemistry) PMID:24075906; (TS28, immunohistochemistry) PMID:8821035; 2 more
- Braf (B-Raf proto-oncogene, serine/threonine kinase): (TS28, immunohistochemistry) PMID:28973166; (TS26, RNA in situ) PMID:28973166
- Sox9: (TS23, immunohistochemistry) PMID:20138038; (TS20, immunohistochemistry) PMID:20138038; 1 more
- Arg1 (arginase, liver): (TS27, RNA in situ) PMID:12049781; (TS25, RNA in situ) PMID:12049781; 1 more
- Tead3: (TS23, RNA in situ) PMID:9671946
- Sprr1a: (TS23, RNA in situ) PMID:21267068
- Exo1: (TS23, RNA in situ) PMID:21267068
- Ptpn13: (TS24, RNA in situ) PMID:8749712
- Tmprss11d: (TS23, RNA in situ) PMID:21267068
- Pcdh1: (TS25, RNA in situ) PMID:18729229; (TS23, RNA in situ) PMID:18729229
- Inhbb: (TS21, RNA in situ) PMID:7821227; (TS20, RNA in situ) PMID:7821227
- Firre: (TS23, RNA in situ) PMID:21267068
- Foxa2: (TS20, RNA in situ) PMID:28973288
- Mapk13: (TS23, RNA in situ) PMID:21267068
- Ikzf2: (TS24, RNA in situ) PMID:9560339
- F11r: (TS23, RNA in situ) PMID:21267068
- Pdgfa: (TS23, RNA in situ) PMID:21267068
- Fat2: (TS23, RNA in situ) PMID:21267068
- Acvr2b: (TS23, RNA in situ) PMID:21267068
- Sox11: (TS21, RNA in situ) PMID:9337129
- Wnt5b: (TS24, RNA in situ) PMID:11429295
- Stc1: (TS22, immunohistochemistry) PMID:10810309
- Mpzl2: (TS21, RNA in situ) PMID:9585423
- Trim29: (TS23, RNA in situ) PMID:21267068
- Aldh1a1: (TS24, RNA in situ) PMID:11744377
- Mycl: (TS23, RNA in situ) PMID:8657155
- Mst1: (TS23, RNA in situ) PMID:21267068
- Emp2: (TS23, RNA in situ) PMID:21267068
- Erbb2: (TS23, RNA in situ) PMID:21267068
- Efnb3: (TS19, immunohistochemistry) PMID:21539827
- Grb7: (TS23, RNA in situ) PMID:21267068
- Fgfr2: (TS24, RNA in situ) PMID:1315677; (TS24, RNA in situ) PMID:7655084; 3 more
- Jag2: (TS20, RNA in situ) PMID:31631837; (TS22, RNA in situ) PMID:9315665
- Ppp1r14a: (TS25, immunohistochemistry) PMID:19437030
- Ndufaf4: (TS23, RNA in situ) PMID:21267068
- Aoc3: (TS25, immunohistochemistry) PMID:18729210; (TS22, immunohistochemistry) PMID:18729210
- Psap: (TS28, RNA in situ) PMID:7992842
- Hopx: (TS21, immunohistochemistry) PMID:14516659
- Trim2: (TS23, RNA in situ) PMID:21267068
- Fermt1: (TS23, RNA in situ) PMID:16876785
- Rab25: (TS23, RNA in situ) PMID:21267068
- Cadm1: (TS21, RNA in situ) PMID:16382161
- Cxcl2: (TS19, immunohistochemistry) PMID:11444905
- Ssh3: (TS22, RNA in situ) PMID:14531860
- Stk11: (TS25, RNA in situ) PMID:10381580
- Cdc42: (TS27, immunohistochemistry) PMID:31410202
- Bcl6 (B cell leukemia/lymphoma 6): (TS25, RNA in situ) PMID:9642131
- Rab38: (TS23, RNA in situ) PMID:21267068
- Itga3: (TS24, RNA in situ) PMID:9019241
- Hs6st1: (TS17, RNA in situ) PMID:15499561; (TS23, RNA in situ) PMID:21267068
- Lgals7: (TS24, RNA in situ) PMID:10410902
- Krt6a: (TS23, RNA in situ) PMID:21267068
- Pten: (TS25, RNA in situ) PMID:10381580
- Shh: (TS20, RNA in situ) PMID:17962963
- Wnt11: (TS24, RNA in situ) PMID:11429295
- M6pr: (TS25, RNA in situ) PMID:1319896
- Sorl1: (TS23, RNA in situ) PMID:21267068
- Ep300: (TS22, immunohistochemistry) PMID:10610021
- Cotl1: (TS23, RNA in situ) PMID:21267068
- Itln1 (intelectin 1 (galactofuranose binding)): (TS28, immunohistochemistry) PMID:15222482
- Tagln2: (TS28, immunohistochemistry) PMID:12049783
- Jup: (TS23, RNA in situ) PMID:21267068
- Esrra: (TS23, RNA in situ) PMID:9256346
- Ccn2 (cellular communication network factor 2): (TS22, immunohistochemistry) PMID:10595311
- Zeb1: (TS19, knock-in reporter) PMID:16598713
- Hdac8: (TS23, RNA in situ) PMID:21267068
- Osr1: (TS19, RNA in situ) PMID:16223478; (TS17, RNA in situ) PMID:16223478
- Foxe1: (TS20, RNA in situ) PMID:12815622
- Fosl2: (TS24, immunohistochemistry) PMID:7700631
- Selenbp1: (TS23, RNA in situ) PMID:21267068
- Ppard: (TS28, knock-in reporter)
- Amd1: (TS23, RNA in situ) PMID:21267068
- Maml1 (mastermind like transcriptional coactivator 1): (TS22, RNA in situ) PMID:15019995
- Notch1: (TS21, immunohistochemistry) PMID:17685488
- B4galt5: (TS23, RNA in situ) PMID:21267068
- Itga6: (TS20, RNA in situ) PMID:8573717
- Ltf (lactotransferrin): (TS25, RNA in situ) PMID:10098524
- Mks1: (TS23, RNA in situ) PMID:16415886
- Chst3: (TS28, knock-in reporter)
- Prom2: (TS23, RNA in situ) PMID:21267068
- Sulf1: (TS25, RNA in situ) PMID:17593974; (TS23, RNA in situ) PMID:17593974
- Cldn10: (TS23, RNA in situ) PMID:21267068
- Klk8: (TS28, RNA in situ) PMID:9487112
- Atoh8 (atonal bHLH transcription factor 8): (TS22, knock-in reporter) PMID:25578518
- Mir205 (microRNA 205): (TS22, knock-in reporter) PMID:24116130

Further genes annotated to more specific terms (19):
- Abcc6 (ATP-binding cassette, sub-family C member 6)
- Htr5a (5-hydroxytryptamine (serotonin) receptor 5A)
- Krt19 (keratin 19)
- Eln (elastin)
- Pglyrp3 (peptidoglycan recognition protein 3)
- Krt5 (keratin 5)
- Ndrg2 (N-myc downstream regulated gene 2)
- Pde11a (phosphodiesterase 11A)
- Adh7 (alcohol dehydrogenase 7 (class IV), mu or sigma polypeptide)
- Cd2ap (CD2-associated protein)
- Lama3 (laminin, alpha 3)
- Fzd2 (frizzled class receptor 2)
- Gba1 (glucosylceramidase beta 1)
- Tcf7l1 (transcription factor 7 like 1 (T cell specific, HMG box))
- Gtf2ird1 (general transcription factor II I repeat domain-containing 1)
- Rnaseh2a (ribonuclease H2, large subunit)
- Loricrin (loricrin cornified envelope precursor protein)
- Rnaseh2b (ribonuclease H2, subunit B)
- Rnaseh2c (ribonuclease H2, subunit C)
